Organism: Homo sapiens
Source: Harmonizome dataset DisGeNET Gene-Disease Associations
Set type: disease
Association: gene-disease associations curated from genetic association studies
Measurement: genetic association by data aggregation from genome-wide association and other genetic association studies

Genes (22):
KCNH2, CD274, GATA5, SMOX, TP53, PTTG1, WNT1, LLGL2, HSPA5, IPO13, ODC1, HHIP, LPAR2, CDKN2A, BAX, TGFB1, KLF5, PDCD1, NQO1, BHLHA15, EGF, VIM

Gene set: Gastric Dysplasia
Link: https://www.disgenet.org/browser/0/1/0/C0267111
